Therapeutic Target Database, clinical trial target

Drugs by highest clinical status
Phase 1/2: LY3016859 (modulator)

Function: TGF alpha is a mitogenic polypeptide that is able to bind to the EGF receptor/EGFR and to act synergistically with TGF beta to promote anchorage-independent cell proliferation in soft agar.
Class: Growth factor
Synonyms: TGF-alpha (40-89); TGF type 1 (40-89); Protransforming growth factor alpha (40-89); ETGF (40-89); EGF-like TGF (40-89)
Gene: TGFA
Target: Transforming growth factor alpha (TGFA)
